# platelet dense granule organization

Organism: Homo sapiens
Source: Harmonizome dataset GO Biological Process Annotations 2015
Set type: biological process

A process that is carried out at the cellular level which results in the assembly, arrangement of constituent parts, or disassembly of a platelet dense granule. A platelet dense granule is an electron-dense granule occurring in blood platelets that stores and secretes adenosine nucleotides and serotonin. They contain a highly condensed core consisting of serotonin, histamine, calcium, magnesium, ATP, ADP, pyrophosphate and membrane lysosomal proteins. (Gene Ontology, GO_0060155)

Genes (8):
F2RL3, DTNBP1, BLOC1S3, BLOC1S1, ABCA1, F2R, BLOC1S2, RAB38

Link: http://amigo.geneontology.org/amigo/term/GO:0060155
